condensed chromosome inner kinetochore
Homo sapiens, Harmonizome dataset COMPARTMENTS Text-mining Protein Localization Evidence Scores

The region of a condensed chromosome kinetochore closest to centromeric DNA; in mammals the CREST antigens (CENP proteins) are found in this layer; this layer may help define underlying centromeric chromatin structure and position of the kinetochore on the chromosome. (Gene Ontology, GO_0000939)

Set type: cellular component
Association: protein-cellular component associations from automated text-mining of biomedical literature
Measurement: association by text-mining

Genes (13):
- CENPC (centromere protein C)
- CENPH (centromere protein H)
- CENPA (centromere protein A)
- CENPS (centromere protein S)
- HIPK3 (homeodomain interacting protein kinase 3)
- H3-5 (H3.5 histone)
- CENPB (centromere protein B)
- KNL1 (kinetochore scaffold 1)
- H3-7 (H3.7 histone (putative))
- H3-3A (H3.3 histone A)
- H3-3B (H3.3 histone B)
- CENPE (centromere protein E)
- AURKB (aurora kinase B)
